GO term: regulation of protein desumoylation
Species: Saccharomyces cerevisiae S288C
Database: Gene Ontology annotations
Description: Any process that modulates the frequency, rate or extent of protein desumoylation. Protein desumoylation is the process in which a SUMO protein (small ubiquitin-related modifier) is cleaved from its target protein.
Identifier: GO:0060188
Parent terms: is a regulation of protein modification by small protein conjugation or removal
Regulates: regulates protein desumoylation
Aspect: biological process
Evidence codes: IGI genetic interaction; IMP mutant phenotype; IPI physical interaction

Genes annotated directly (4):
- NUP53 (FG-nucleoporin NUP53): involved in, IMP PMID:17403926; IPI with ULP1 PMID:17403926
- PSE1 (importin PSE1): involved in, IMP PMID:17403926; IPI with ULP1 PMID:17403926
- NUP60 (FG-nucleoporin NUP60): involved in, IGI with ULP1 PMID:17403926
- KAP95 (karyopherin beta): involved in, IMP PMID:17403926
